Gene set: CHiP EZH2-18974828
Species: Mus musculus
Database: Enrichr library ESCAPE
Study: PMID:18974828
Set type: gene sets from embryonic stem cell studies: binding targets, perturbation responses, interactions and screen hits
Resource: http://www.maayanlab.net/ESCAPE/

Genes (2442):
1700001O22Rik, 1700025G04Rik, 1700045I19RIK, 2510009E07Rik, 40971, 41155, 41157, 4831426I19RIK, Grp, 5730410E15RIK, 6330500D04RIK, 6430706D22Rik, 9130008F23Rik, 9130019P16Rik, 9430077A04Rik, A330008L17Rik, A830073O21Rik, AA407270, AA407452, Aard, Loricrin, Aatk, AB041550, AB041803, Abca1,
Abca3, Abcb4, Abcb9, Abcc3, Abcc8, Abcg4, Abhd14b, Abhd15, Abhd3, Abhd6, Abtb2, Abtb3, Acan, Acer2, Ache, Ccr10, Ccr9, Acot12, Acot3, Acot5, Acp7, Acss1, Actrt3, Acvrl1, Adad1, Adam12,
Adam33, Adamts15, Adamts16, Adamts17, Adamts18, Adamts19, Adamts2, Adamts20, Adamts3, Adamts5, Adamts1, Adamts7, Adamts8, Adarb1, Adarb2, Adcy1, Adcy2, Adcy3, Adcy5, Adcy7, Adcy8, Adcy9, Adcyap1, Adcyap1r1, Adgra2, Adgrb1,
Adgrb2, Adgrg2, Adgrg6, Adgrl3, Adgrl4, Adm, Adora1, Adora2a, Adora2b, Adra1a, Adra1b, Adra1d, Adra2a, Adra2b, Adra2c, Adrb1, Adrb2, Adrb3, Aebp1, AF529169, Afap1, Afap1l1, Aff2, Aff3, Agap2,
Ago4, Agtpbp1, Agtr1a, AI314180, AI427122, AI427515, AI593442, AI595406, AI646023, AI836003, AI851790, Aif1l, Ajm1, Ak5, Alcam, Aldh1a2, Aldh1a3, Aldh1l2, Aldh5a1, Alk, Alox12, Alox15, Alox5, Als2cl, Alx3,
Alx4, Amer2, Amigo1, Amigo2, Amn, Amph, Ank, Ank1, Ankrd33b, Ankrd34b, Ankrd44, Ankrd63, Ankrd9, Anks6, Ano10, Ano5, Antxr1, Antxr2, Apba1, Apba2, Apbb1ip, Apcdd1, Apln, Apoa5, Apoo,
App, Aqp3, Aqp5, Ar, Areg, Arg2, Arhgap20, Arhgap26, Arhgap31, Arhgap33, Arhgap6, Arhgef17, Arhgef26, Arhgef28, Arhgef40, Arl4c, Arl6, Armcx3, Arsb, Arsi, Dok1, Arx, Ascl1, Ascl2, Asic1,
Asic2, Bnc1, Asic4, Astn2, Atf3, Atoh1, Atoh7, Atoh8, Atp10a, Atp11a, Atp12a, Atp1b2, Atp2a3, Atp2b2, Atp2b3, Atp6v1c2, Atp8b1, Atxn1, AU042651, Auts2, Avp, Avpr1a, AW049604, AW125753, AW146242, AW544981,
AW548124, AW822216, B2m, B3galnt1, B3galt5, B3gat2, B4galnt1, B4galnt2, Bace2, Bach2, Bahd1, Barhl1, Barhl2, Barx1, Barx2, BC004044, BC004853, BC011209, BC021891, BC022623, BC029169, BC030476, BC030477, BC030500, BC038822,
BC043934, BC049816, BC052055, BC052328, BC061194, BC062109, BC063749, BC072620, BC089491, Bcan, Bcat1, Bcl11a, Bcl11b, Bcl2, Bcl2l11, Bcor, Bcorl1, Bcr, Bdnf, Bhlha9, Bhlhe22, Bhlhe23, Bhlhe41, Bhmt2, Bicc1,
Bik, Bin1, Bmal1, Bmi1, Bmp1, Bmp2, Bmp2k, Bmp3, Bmp4, Bmp6, Bmp7, Bmp8a, Bmp8b, Bmper, Bmyc, Boc, Bok, Boll, Brinp2, Brsk2, Bsx, Btn1a1, Lpar1, C130074G19Rik, C1ql1,
C1ql2, C1ql3, C1ql4, C1qtnf4, C77370, C78409, Ca10, Ca11, Ca12, Ca2, Ca4, Ca7, Cables1, Cabp7, Cachd1, Cacna1b, Cacna1d, Cacna1e, Cacna1g, Cacna1h, Cacna1i, Cacna2d1, Cacna2d2, Cacna2d3, Cacnb2,
Cacnb3, Cacnb4, Cacng4, Cadm1, Cadm2, Cadm3, Cadps, Cadps2, Calb1, Calca, Calcr, Calhm6, Caln1, Camk1d, Camk2b, Camk2d, Camk2n1, Camk4, Camkk1, Cap2, Capn2, Card10, Cartpt, Casp7, Casp8,
Casr, Casz1, Catsperz, Cav1, Cavin1, Cavin3, Cbln1, Cbln2, Cbln4, Cbr3, Cbs, Cbx1, Cbx2, Cbx4, Cbx8, Ccbe1, Ccdc177, Ccdc185, Ccdc3, Ccdc85a, Ccer1, Cckbr, Ccn1, Ccna1, Ccnd1,
Ccnd2, Ccno, Cd14, Cd200, Cd248, Cd24a, Cd302, Cd34, Cd44, Cd70, Cd83, Cdc14a, Cdc14b, Cdc42ep1, Cdc42ep3, Cdc50b, Cdh11, Cdh13, Cdh2, Cdh20, Cdh22, Cdh4, Cdh6, Cdh7, Cdh8,
Cdk14, Cdk5r2, Cdkl1, Cdkn1c, Cdkn2b, Cdkn2c, Cds1, Cdx1, Cdx2, Cdx4, Cebpa, Cebpd, Celf4, Celsr2, Celsr3, Cemip, Cers6, Cfap184, Cfap206, Cfap57, Cftr, Cgas, Ch25h, Chat, Chd3,
Chga, Chl1, Chpt1, Chrd, Chrdl2, Chrm3, Chrna3, Chrna4, Chrna5, Chst11, Chst14, Chst15, Chst2, Chst3, Chst7, Chst8, Chsy1, Chsy3, Cidea, Cilp2, Cimap1b, Cited1, Cited4, Clcf1, Cldn23,
Cldn3, Cldn5, Clec14a, Clic6, Clip4, Clmp, Clstn1, Clstn2, Clvs2, Cmtm8, Cnfn, Cnih3, Cnksr2, Cnnm1, Cnnm4, Cnot6l, Cnppd1, Cnr1, Cntln, Cntn4, Cntnap1, Cobll1, Coch, Col12a1, Col13a1,
Col14a1, Col15a1, Col19a1, Col23a1, Col24a1, Col25a1, Col26a1, Col27a1, Col2a1, Col4a1, Col4a2, Col4a3, Col4a4, Col5a1, Col8a2, Col9a2, Col9a3, Colec12, Colgalt2, Commd3, Comp, Corin, Coro2b, Cpe, Cpeb1,
Cpeb2, Cped1, Cpne2, Cpne5, Cpne7, Cpne8, Cpz, Crabp1, Creb3l1, Creg1, Creg2, Crhbp, Crhr1, Crim1, Crispld2, Crlf1, Crtac1, Crtc3, Cry1, Cryaa, Cryba2, Crygn, Crym, Csf1, Csgalnact1,
Csmd1, Cspg4, Ctdspl, Cthrc1, Ctif, Ctnnd2, Ctsh, Cttnbp2, Cuedc1, Cwh43, Cx3cl1, Cxcl12, Cxcl14, Cxcl16, Cxcl5, Cxcr4, Cxxc4, Cygb, Cpn1, Cyp1b1, Cyp24a1, Cyp26a1, Cyp27a1, Cyp27b1, Cyp46a1,
Cyp4v3, Cyp7b1, Cys1, Cyyr1, D11BWG0517E, D430041D05Rik, D630044L22Rik, D930020B18Rik, Daam2, Dab1, Dach1, Dach2, Dact1, Dapk2, DBC1, Dbndd2, Dbx1, Dbx2, Dcaf12l1, Dcaf12l2, Dcdc2a, Dclk1, Dclk3, Ddah1, Ddx4,
Degs2, Dennd5b, Des, Dgat2, Dgki, Dhh, Dhrs3, Hrh2, Dio3, Dipk1c, Dis3l, Disc1, Disp3, Dkk1, Dkk2, Dlgap2, Dlgap4, Dlk1, Dlk2, Dll1, Dll3, Dll4, Dlx1, Dlx2, Dlx3,
Dlx4, Dlx5, Dmbx1, Dmrt1, Dmrt2, Dmrt3, Dmrta1, Dmrta2, Dnah11, Dnaja4, Dnajb3, Dnm3, Dnmt3b, Doc2a, Doc2b, Dock1, Dock3, Dock4, Dock8, Dok5, Dok6, Dpf3, Dpp10, Dpp4, Dpp6,
Dpys, Dpysl4, Dpysl5, Dram1, Draxin, Drd1, Drd4, Drd5, Drgx, Dscam, Dscaml1, Dtx1, Dtx3l, Duox2, Duoxa1, Duoxa2, Dusp14, Dusp15, Dusp2, Dusp26, Dusp4, Dusp9, Dysf, Dzip1l, Ebf1,
Ebf2, Ebf4, Ece2, Ecel1, Edaradd, Edil3, Edn3, Ednra, Ednrb, Eef1a2, Eef2k, Eepd1, Efhd1, Efna3, Efna5, Efnb1, Efnb2, Efr3b, Egfl6, Egflam, Egfr, Egln3, Egr2, Egr3, Egr4,
Eid1, Eif4e3, Eif4g3, Elfn1, Elfn2, Elmod1, Elovl4, Elovl7, Emid1, Emilin2, Emilin3, Eml6, Emp2, Emx1, Emx2, En1, En2, Endod1, Eno2, Enox1, Enpp1, Entpd2, Eomes, Epas1, Hlf, Nbl1,
Epha10, Epha3, Epha4, Epha5, Epha6, Epha7, Epha8, Ephb1, Ephb2, Ephx3, Ephx4, Epor, Erich2, Ero1b, Esam, Esr2, Esrp1, Esrrb, Esrrg, Esx1, Esyt3, Etnk2, Ets1, Eva1a, Eva1c,
Evl, Evx1, Evx2, Exoc3l2, Extl1, Eya4, F3, Faah, Fabp5, Fads6, Fam110c, Fam131b, Fam163a, Fam171b, Fam181b, Fam184a, Fam184b, Fam217b, Fam53b, Fam78a, Fam78b, Farp1, Fat4, Faxc, Fbln2,
Fbln7, Fbn1, Fbn2, Fbp1, Fbxl7, Fbxo32, Fermt1, Fev, Fezf2, Ffar3, Ffar4, Fgf10, Fgf12, Fgf13, Fgf14, Fgf15, Fgf16, Fgf2, Fgf20, Fgf3, Fgf5, Fgf8, Fgf9, Fgfr1, Fgfr2,
Fgfr3, Fgfrl1, Fgl2, Fhdc1, Fhl2, Fhod3, Fibcd1, Fibin, Fjx1, Fli1, Flnc, Flrt2, Flt1, Flt3, Fmn2, Fmnl1, Fndc3c1, Fndc5, Fosl1, Fosl2, Foxa1, Foxa2, Foxb1, Foxb2, Foxc1,
Foxc2, Foxd1, Foxd2, Foxd3, Foxd4, Foxe1, Foxe3, Foxf1, Foxf2, Foxg1, Foxi2, Foxl1, Foxl2, Foxo6, Foxp2, Foxq1, Foxred2, Fras1, Frem2, Frmd3, Frmd4b, Frmpd1, Frzb, Fst, Fstl1,
Fstl4, Fut4, Fut7, Fxyd5, Fxyd7, Fzd1, Fzd10, Fzd2, Fzd4, Fzd6, Fzd8, Gab1, Gab2, Gabbr2, Gabra1, Gabra2, Gabra4, Gabra5, Gabrb1, Gabrd, Gabrg3, Gabrq, Gad1, Gad2, Gadd45g,
Gal, Galnt12, Galnt13, Galnt14, Galnt16, Galnt17, Galnt18, Galnt3, Galnt6, Galnt7, Galr1, Galr2, Galr3, Gas1, Gas6, Gata2, Gata3, Gata4, Gata5, Gata6, Gatm, Gbx1, Gbx2, Gch1, Gchfr,
Gdf10, Gdf6, Gdf7, Gdnf, Gdpd5, Gem, Gfi1, Gfod1, Gfra1, Gfra2, Gfra3, Gfra4, Ghr, Ghsr, Gipc3, Gja3, Gjb2, Gjb6, Gjc1, Gldn, Gli2, Gli3, Glis1, Glis3, Glp1r,
Glrb, Gm266, Gm4793, Gm5069, Gm5089, Gm5124, Gm5468, Gm5878, Gm7276, Gna14, Gnai1, Gnal, Gnas, Gng12, Gng4, Golim4, Gp1bb, Gp5, Gpat3, Gpc1, Gpc3, Gpc5, Gpc6, Gpm6b, Gpr101,
Gpr12, Gpr135, Gpr139, Gpr149, Gpr150, Gpr156, Gpr158, Gpr176, Gpr26, Gpr27, Gpr37, Gpr45, Gpr50, Gpr6, Gpr83, Gpr84, Gpr88, Gprc5b, Gprc5c, Gprin1, Gramd1b, Grb10, Grb14, Grem1, Grhl2,
Gria2, Gria3, Grid1, Grid2, Grid2ip, Grik1, Grik2, Grik3, Grik4, Grin2a, Grin2b, Grin2c, Grip1, Grm1, Grm3, Grm4, Grm7, Grm8, Gsap, Gsc, Gsdme, Gsx1, Gsx2, Gtf2a1l, Ngb,
Gucy1a1, Gucy1b1, Gucy2e, Gulp1, Gypc, H2-Ab1, H2-T3, Habp4, Haglr, Hand1, Hand2, Hapln4, Has2, Has3, Hba-x, Hcn4, Hcrtr1, Hcrtr2, Hdgfl3, Hecw1, Hecw2, Heg1, Helt, Henmt1, Hes2,
Hes5, Hes7, Hey1, Hey2, Heyl, Hhip, Hic1, Hivep2, Hlx, Hmga2, Hmgn3, Hmx1, Hmx2, Hmx3, Hnf1b, Homer2, Cpd, Hormad1, Hoxa1, Hoxa10, Hoxa11, Hoxa13, Hoxa2, Hoxa3, Hoxa4, Hoxa5,
Hoxa6, Hoxa7, Hoxa9, Hoxb1, Hoxb13, Hoxb2, Hoxb3, Hoxb4, Hoxb5, Hoxb6, Hoxb7, Hoxb8, Hoxb9, Hoxc10, Hoxc11, Hoxc12, Hoxc13, Hoxc4, Hoxc5, Hoxc6, Hoxc8, Hoxc9, Hoxd1, Hoxd10, Hoxd11,
Hoxd12, Hoxd13, Hoxd3, Hoxd4, Hoxd8, Hoxd9, Hpcal1, Hpcal4, Hpgd, Hpse, Hr, Hrh1, Hrh3, Hrk, Hs3st2, Hs3st3a1, Hs3st3b1, Hs3st5, Hs3st6, Hs6st2, Hs6st3, Hsd17b1, Hsf4, Hsf5, Hspa2,
Hspa4l, Hspb2, Htr1a, Htr1b, Htr1f, Htr2c, Htr4, Htr5a, Htr5b, Htr6, Htr7, Htra1, Htra4, Hunk, Ica1l, Id1, Id2, Id4, Ier5, Ifitm10, Ifnlr1, Igdcc4, Igf1r, Igf2, Igf2bp3,
Igfbp3, Igfbp4, Igfbp5, Igfbp6, Igfbpl1, Igsf21, Ihh, Ikzf1, Ikzf3, Ikzf4, Il10ra, Il11, Il12rb2, Il15ra, Il1rapl2, Il1rl2, Il20ra, Il6ra, Il7, Ina, Inf2, Inhbb, Inka2, Inpp4a, Insl3,
Insm1, Insm2, Insrr, Insyn1, Iqsec3, Irak3, Irf2, Irf4, Irf5, Irf8, Irs1, Irs4, Irx1, Irx2, Irx3, Irx4, Irx5, Irx6, Isl1, Isl2, Islr, Islr2, Itga1, Itga11, Itga2,
Itga7, Itga8, Itgb3, Itgb8, Itpka, Itpkb, Itpr2, Itpripl2, Jag1, Jam3, Jazf1, Jdp2, Jhy, Jph1, Jph3, Jph4, Jun, Kank4, Kazald1, Kbtbd12, Kcna1, Kcna2, Kcna3, Kcna5, Kcna6,
Kcnab1, Kcnab2, Kcnb1, Kcnc1, Kcnc2, Kcnc4, Kcnd2, Kcnd3, Kcne3, Kcne5, Kcnf1, Kcng1, Kcng3, Kcnh1, Kcnh3, Kcnh5, Kcnj11, Kcnj2, Kcnj3, Kcnj4, Kcnj5, Kcnj6, Kcnj8, Kcnk1, Kcnk10,
Kcnk12, Kcnk13, Kcnk15, Kcnk2, Kcnk3, Kcnk4, Kcnk6, Kcnk9, Kcnma1, Kcnmb4, Kcnq1, Kcnq2, Kcnq3, Kcnq4, Kcnq5, Kcns1, Kcns2, Kcns3, Kcnt1, Kcnv1, Kcp, Kctd1, Kctd12, Kctd8, Kdm2b,
Kdr, Khdc3, Khdrbs2, Kif12, Kif1a, Kif21a, Kif26b, Kirrel3, Kit, Kitl, Kl, Klhdc1, Klhdc8a, Klhl1, Klhl14, Klhl22, Klhl23, Klhl32, Klhl34, Klhl40, Mafa, Klrg2, Kndc1, Krabd3, Kremen2,
Krt18, Krt4, Krt7, Ky, L3mbtl3, L3mbtl4, Lad1, Lamb1, Lamc3, Lamp5, Lancl3, Larp1b, Lats2, Lbh, Lbx1, Lbx2, Lclat1, Lef1, Lemd1, Lepr, Lfng, Lgi2, Lgi3, Lgr5, Lgr6,
LHFP, Lhfpl2, Lhfpl3, Lhx1, Lhx2, Lhx3, Lhx5, Lhx6, Lhx8, Lhx9, Limch1, Lims2, Lin7a, Lipg, Tbx1, Lmo1, Lmo2, Lmx1a, Lmx1b, LOC545291, LOC547127, LOC625638, Lonrf3, Lox, Loxl1,
Loxl2, Lpar3, Lpcat2, Lpgat1, Lpl, Lrat, Lrfn2, Lrfn5, Lrig1, Lrig3, Lrp1b, Lrp2, Lrp4, Lrp8, Lrrc3b, Lrrc4b, Lrrc7, Lrrk1, Lrrn1, Lrrn2, Lrrn4, Lrrtm1, Lrtm2, Lsamp, Lta,
Ltb, Ltb4r1, Ltb4r2, Ltbp2, Ltbp3, Ltbr, Ltk, Luzp2, Ly6h, Lyn, Lypd1, Lypd6b, Lysmd2, Lyzl4, Fez1, Mab21l1, Mab21l2, Macir, Macrod2, Macroh2a2, Maf, Mafb, Magee1, Mal, Mall,
Mamld1, Man1a, Man1c1, Man2a1, Mansc1, Map3k5, Map6, Map7d2, Mapk11, Mapk12, Mapk8ip2, Ebf3, Mapt, Mast1, Matk, Matn4, Mboat1, Mc4r, Mcam, Mcidas, Mctp1, Mcub, Mdfi, Mdga1, Mdga2,
Mecom, Medag, Megf11, Megf9, Meis1, Meox2, Mesp1, Metrnl, Mettl24, Mfap3l, Mfhas1, Mfsd2a, Mfsd6, Mgll, Mib1, Mical2, Mid1, Mixl1, Mkx, Mlf1, Mllt3, Mlph, Mlxipl, Mmd2, Mmp15,
Mmp16, Mmp17, Mmp25, Mmp28, Mmp9, Mn1, Mnx1, Mocos, Mos, Mogat1, Moxd1, Mpped1, Mras, Mrc2, MRG1, Mroh5, Msc, Msi1, Msx1, Msx2, Msx3, Mtnr1b, Mtus2, Mvb12b, Myb, Mycl,
Mycs, Mylip, Myo16, Myo5a, Myo5b, Myocd, Myod1, Mypop, Myrip, N28178, N4bp2l1, Naaa, Nab1, Nab2, Nacc2, Nags, Nat8l, Nav1, Ncald, Ncam1, Ncs1, Ndn, Ndnf, Ndrg1, Nebl,
Necab1, Necab2, Nectin1, Nefh, Nefl, Nefm, Negr1, Nelfa, Nell1, Nell2, Nes, Neto1, Neurl1b, Neurod1, Neurod2, Neurog1, Neurog2, Neurog3, Nexn, Nfasc, Nfatc1, Nfatc2, Nfe2l3, Nfia, Nfib,
Nfil3, Nfix, Ngef, Ngf, Nhlh2, Nhs, Nicol1, Nin, Nipal2, Nipal4, Nkain3, Nkapl, Nkd1, Nkd2, Nkx1-2, Nkx2-1, Nkx2-2, Nkx2-3, Nkx2-4, Nkx2-5, Nkx2-9, Nkx3-2, Nkx6-1, Nkx6-2, Nlgn1,
Nlrp6, Nmbr, Nmnat2, Nmu, Nog, Myc, Nol4, Notum, Npas1, Npas2, Npas3, Nphs2, Npnt, Nppc, Npr1, Npr2, Npr3, Nptx1, Nptx2, Nptxr, Npy, Npy2r, Npy5r, Nr2e1, Nr2f1,
Nr2f2, Nr4a2, Nr4a3, Nr5a1, Nrarp, Nrcam, Nrg3, Nrgn, Nrip3, Nrk, Nrn1, Nrp1, Nrp2, Nrros, Nrxn1, Nsg1, Nt5e, Ntf3, Ntm, Ntn1, Ntn3, Ntn4, Ntng1, Ntrk2, Ntrk3,
Ntsr1, Ntsr2, Nuak2, Nxf2, Nxph1, Nxph2, Nxph4, Oaf, Obi1, Ocln, Olfm2, Olfml2b, Olig1, Olig2, Olig3, Onecut1, Onecut2, Onecut3, Opcml, Oprd1, Or10c1, Id3, Or2i1, Osbp2, Osbpl5,
Osbpl6, Osmr, Osr1, Osr2, Otop1, Otp, OTTMUSG00000000934, OTTMUSG00000006683, Otx1, Otx2, Ovol1, Ovol2, Oxt, Oxtr, P2ry1, P2ry2, P3h2, P4ha2, Pacsin1, Pak6, Pakap, Panx2, Papolb, Pag1, Pappa, Paqr4,
Paqr8, Paqr9, Pard3b, Parm1, Parp12, Parp8, Parp9, Parva, Pax1, Pax2, Pax3, Pax5, Pax6, Pax7, Pax8, Pax9, Pbx3, Pcdh1, Pcdh10, Pcdh11x, Pcdh17, Pcdh18, Pcdh7, Pcdh8, Pcdha1,
Pcdha10, Pcdha11, Pcdha12, Pcdha3, Pcdha4, Pcdha5, Pcdha9, Pcdhac1, Pcdhac2, Pcdhb22, Pcdhga10, Pcdhga11, Pcdhga12, Pcdhga4, Pcdhga7, Pcdhga8, Pcdhga9, Pcdhgb1, Pcdhgb2, Pcdhgb4, Pcdhgb5, Pcdhgb6, Pcdhgb7, Pcdhgc3, Pcdhgc4,
Pcolce2, Pcsk9, Pde10a, Pde11a, Pde1b, Pde3a, Pde3b, Pde4a, Pde4dip, Pde5a, Pde8a, Pde8b, Pdgfb, Pdgfra, Pdia5, Pdlim2, Pdx1, Pdzrn3, Pear1, Peg10, Peg12, Peli2, Penk, Per2, Perp,
Pfdn4, Pfkfb3, Pfn3, Pgap4, Pgcka1, Pgm5, Pgr, Phactr1, Phf19, Phlda2, Phldb1, Phldb2, Phox2a, Phox2b, Phyhip, Pianp, Pigz, Pik3ap1, Pik3cd, Pip4k2a, Pitpnm3, Pitx1, Pitx2, Pitx3, Pkdrej,
Pkia, Pkib, Pknox2, Pkp1, Plaat1, Plaat5, Plagl1, Plau, Plbd1, Plcl2, Plcxd3, Pld5, Plec, Plekhg3, Plekhg6, Plekhh2, Plekhh3, Plekho1, Plk5, Pllp, Plpp4, Plppr1, Plppr4, Plppr5, Plscr4,
Plxna1, Ccn3, Plxna2, Plxna4, Plxnc1, Plxnd1, Pnck, Pnmt, Pnpla3, Podn, Podxl, Podxl2, Pogk, Rbp4, Popdc1, Popdc3, Pou3f1, Pou3f2, Pou3f3, Pou3f4, Pou4f1, Pou4f2, Pou4f3, Ppara, Ppargc1b, Ppl,
Ppm1h, Ppm1l, Ppp1r14c, Ppp1r1b, Ppp1r3b, Ppp2r2b, Ppp2r2c, Prdm13, Prdm14, Prdm16, Prdm6, Prdm8, Prelid3a, Mbp, Prickle1, Prima1, Prkag2, Prkag3, Prkar2a, Prkar2b, Prkcb, Prkce, Prkch, Prkd1, Prkg1,
Prkg2, Rax, Prlhr, Prlr, Prmt8, Prok2, Prokr2, Prom1, Proser2, Prox1, Prph, Prr15, Prr16, Prr18, Prr5l, Prrt1, Prrx1, Prrx2, Prss12, Prss23, Prxl2a, Psmb8, Pstpip2, Ptf1a, Ptgdr,
Ptger2, Ptger3, Ptger4, Pgf, Ptgfr, Ptgir, Ptgis, Ptgr3, Ptgs1, Ptgs2, Pth1r, Pth2r, Pthlh, Ptpn14, Ptpn18, Ptpn5, Ptprb, Ptpre, Ptprj, Ptprm, Ptpro, Ptprr, Ptprs, Ptprt, Ptpru, Ptprz1,
Ptx3, PUNC, Pvalb, Pwwp2b, Pxdc1, Pmp22, Pygo1, Qpct, Qrfprl, Qsox1, Rab11fip4, Rab15, Rab20, Rab27b, Rab31, Rab32, Rab36, Rab38, Rab6b, Rab8b, Rac3, Radx, Rai2, Ralyl, Rap1gap,
Rap1gap2, Rapgef3, Rapgef4, Rarb, Rasd1, Rasef, Rasgef1c, Rasgrf1, Rasgrf2, Rasgrp1, Rasl10a, Rasl11a, Rasl12, Rassf10, Rassf2, Rassf5, Rbfox1, Rbm24, Rbm43, Rbpjl, Rcsd1, Reep1, Reln, Rem1, Rerg,
Ret, Rftn1, Rfx4, Rfxap, Rgcc, Rgl1, Rgl3, Rgma, Rgmb, Rgs10, Rgs11, Rgs17, Rgs2, Rgs20, Rgs6, Rgs7, Rgs7bp, Rgs8, Rgs9bp, Rhbdl3, Rhbg, Rhcg, Rhobtb1, Rhobtb3, Rhoj,
Rims1, Rin3, Riox1, Cck, Ripk3, Ripk4, Ripply3, Rnd1, Rnf128, Rnf144a, Rnf144b, Rnf150, Rnf152, Rnf220, Rnf225, Rnf227, Robo1, Ror2, Ror1, Rorb, Rprm, Rprml, Rrad, Rreb1, Rspo1, Rspo2,
Rspo3, Rspo4, Rtl4, Rtl5, Rtn1, Rtn4r, Rtn4rl1, Rtn4rl2, Rubcnl, Rufy4, Runx1, Rusc1, Rxfp3, Rxrg, Ryr2, S1pr3, S1pr5, Sall3, Samd14, Samd4, Samd5, Satb1, Satb2, Scara3, Scarf2,
Scin, Scn1b, Scn4b, Scn5a, Scn8a, Scnn1b, Scnn1g, Scrt1, Sct, Scube1, Scube3, Sdc1, Sdc3, Sdk2, Sel1l3, Selenoi, Sema3c, Sema3d, Sema3f, Sema5a, Sema5b, Sema6a, Sema6d, Sema7a, Serf1,
Serinc2, Serpine2, Sertad4, Sertm1, Sez6, Sez6l, Sfmbt2, Sfrp1, Sfrp2, Sfrp4, Sfrp5, Sp5, Sgcb, Sgip1, Sgk3, Sgpp1, Sgpp2, Sh2b2, Sh3bp5, Sh3gl2, Sh3rf3, Shank3, Shc3, Shc4, She,
Shh, Shisa2, Shisa3, Shisa6, Shisal2b, Shox2, Shroom1, Shtn1, Siah2, Sidt1, Sim1, Sim2, Sirpa, Six1, Six2, Six3, Six6, Skida1, Skor1, Slc12a5, Slc13a5, Slc16a11, Slc16a12, Slc16a14, Slc16a2,
Slc16a9, Slc17a6, Slc18a2, Slc1a2, Slc1a6, Slc22a17, Slc22a21, Slc22a23, Slc22a3, Slc22a4, Slc24a2, Slc24a4, Gda, Slc25a21, Slc25a31, Slc26a4, Slc27a2, Slc2a13, Slc30a10, Slc30a2, Slc30a3, Slc30a4, Slc32a1, Slc34a2, Slc35d3,
Slc35e4, Slc35f1, Slc36a4, Slc38a3, Slc39a8, Slc40a1, Slc41a2, Slc43a1, Slc44a5, Slc47a2, Slc4a4, Slc5a1, Slc5a8, Slc60a1, Slc66a2, Slc6a11, Slc6a17, Slc6a2, Slc6a20a, Slc6a3, Slc6a4, Slc6a5, Slc7a10, Slc7a14, Slc7a2,
Slc7a4, Slc7a8, Slc8a3, Slc9a2, Slc9a3, Slco2a1, Slco3a1, Slit1, Slit2, Slit3, Slitrk2, Slitrk3, Slitrk4, Slitrk5, Smad6, Smad9, Smarca2, Smarcd3, Smim3, Smoc2, Smo, Smpd3, Snap91, Snca, Sncaip,
Sncb, Snhg11, Snph, Sntb1, Sntg1, Snx22, Snx33, Sobp, Sorbs3, Sorcs1, Sorcs2, Sorcs3, Sowaha, Sowahb, Sowahd, Sox1, Sox11, Sox13, Sox17, Sox18, Sox1ot, Sox21, Sox3, Sox30, Sox4,
Sox6, Sox7, Sox8, Sox9, Sp8, Sp9, Spats2l, Speg, Sphk1, Spink2, Spmip4, Spmip6, Spock1, Spock2, Spock3, Spon1, Spsb1, Spsb4, Sptbn2, Sptbn4, Srd5a2, Srms, Srsf12, Ssbp2, Sstr1,
Sstr4, Sstr5, St3gal1, St3gal5, St3gal6, St6gal1, St6gal2, St6galnac5, St8sia1, St8sia2, St8sia3, St8sia4, St8sia5, St8sia6, Stac, Stac2, Stard13, Stat5a, Stbd1, Stc2, Steap3, Stk26, Stk32b, Stk32c, Stk39,
Stra6, Strip2, Stum, Stx4a, Stxbp5, Stxbp6, Susd3, Susd4, Svep1, Sycp1, Sycp2, Syn2, Synm, Sypl2, Syt10, Syt12, Syt13, Syt16, Syt2, Syt6, Syt7, T, Tac1, Taco1, Tacr1,
Tacr3, Tacstd2, Tada1, Taf7l2, Taf9b, Tal1, Tanc2, Tap1, Tbc1d1, Tbc1d4, Tbr1, Tbx15, Tbx18, Tbx2, Tbx20, Tbx21, Tbx22, Tbx3, Tbx4, Tbx5, Tcerg1l, Tcf21, Tdrd6, Tdrkh, Tekt2,
Tekt4, Tenm4, Tesc, Tescl, Tex11, Tex12, Tfap2a, Tfap2b, Tfap2c, Tfap2d, Tfap2e, Tfpi2, Tgfa, Tgfb2, Tgfbi, Tgfbr2, Tgfbr3, Thbd, Thbs4, Them7, Thpo, Thsd7b, Thy1, Tifa, Tigd5,
Timp3, Tlcd4, Tll1, Tll2, Tlnrd1, Tlx1, Tlx2, Tlx3, Tm6sf1, Tmcc2, Tmcc3, Tmco6, Tmed8, Tmeff2, Tmem108, Tmem114, Tmem117, Tmem121b, Tmem132d, Tmem132e, Tmem151a, Tmem158, Tmem163, Tmem171, Tmem178,
Tmem179, Tmem181a, Tmem200a, Tmem215, Tmem229a, Tmem229b, Tmem255a, Tmem26, Tmem267, TMEM28, Tmem41a, Tmem45b, Tmem54, Tmem59l, Tmem63a, Tmem91, Tmem9b, Tmod2, Tmprss2, Tmtc1, Tnfaip2, Tnfaip8, Tnfaip8l3, Tnfrsf11a, Tnfrsf19,
Tnfrsf1a, Tnfrsf21, Tnfrsf8, Tnfsf11, Tnfsf9, Tnxb, Top6bl, Tox, Tox3, Tpbg, Tpm1, Tppp, Traf4, Traf5, Trf, Trhde, Trib2, Tril, Trim14, Trim36, Trim44, Trim47, Trim50, Trim62, Trim9,
Trp53i11, Trp73, Trpc1, Trpc4, Trpc5, Trpc6, Trpv4, Tsc22d3, Tshr, Tshz1, Tshz2, Tshz3, Tspan11, Tspan12, Tspan17, Tspan18, Tspan2, Tspan5, Tspan7, Tssk3, Ttc22, Ttc39a, Ttc39c, Ttc7, Ttc9b,
Tub, Tuba8, Tulp1, Twist1, Twist2, Ubash3b, Ube2j1, Ucn, Ucp1, Uggt2, Ugt8a, Unc5b, Unc5c, Unc5d, Uncx, Ust, Vash1, Vash2, Vav1, Vav3, Vax1, Vax2, Vcan, Vgf, Vgll2,
Vim, Vipr1, Vipr2, Vldlr, Vrtn, Vstm2a, Vstm2b, Vstm2l, Vstm4, Vsx1, Vsx2, Vwa2, Vwc2, Wdr54, Wdr86, Wif1, Wipf1, Wls, Wnk2, Wnk4, Wnt1, Wnt10a, Wnt10b, Wnt11, Wnt16,
Wnt2, Wnt2b, Wnt3, Wnt3a, Wnt4, Wnt5a, Wnt6, Wnt7a, Wnt7b, Wnt9a, Wnt9b, Wrap73, Wscd2, Wt1, Xkr4, Xkr7, Zbtb16, Zbtb46, Zbtb7c, Zc3hav1, Zdhhc14, Zdhhc2, Zeb2, Zfhx4, Zfp248,
Zfp354b, Zfp36l3, Zfp385b, Zfp422, Zfp423, Zfp467, Zfp469, Zfp503, Zfp521, Zfp536, Zfp575, Zfp579, Zfp608, Zfp697, Zfp711, Zfp804a, Zfp9, Zfpm1, Zfpm2, Zfyve28, Zhx1, Zhx2, Zic1, Zic2, Zic4,
Zic5, Zim1, Zmat4, Zmiz1os1, Zmynd15, Znrf4, Zpbp2
